VER-156084
Homo sapiens, Probes & Drugs

Targets (6):
- CNR1 (cannabinoid receptor 1): biochemical pActivity 6.25
- MGLL (monoglyceride lipase): biochemical pActivity 4.65
- FAAH (fatty acid amide hydrolase): biochemical pActivity 6.98; cellular pActivity 6.01
- CNR2 (cannabinoid receptor 2): biochemical pActivity 5.14
- CYP2C19 (cytochrome P450 family 2 subfamily C member 19): biochemical pActivity 5.69
- KCNH2 (potassium voltage-gated channel subfamily H member 2): biochemical pActivity 4.51
